# PMC3470785-NIHMS377161-supplement-3.pdf-304-TGFBR2 TGFBR2

Organism: Homo sapiens
Source: Enrichr library Rummagene kinases
Set type: gene sets mined from supplementary tables of open-access papers
Resource: https://rummagene.com/

Genes (45):
OAF, CGB3, CGB8, BEX1, F8A1, CCNA1, CGB2, PSAT1, SNX11, CLPP, MSMO1, UBE3A, CGB7, TSPAN13, PDE6H, EPB41L4B, ZKSCAN4, RPL27, N4BP2L2, ANKS1A, PIGH, ZKSCAN3, REV1, KLHL26, MBP,
F8A2, CGB1, CGB5, ANKRD46, TRPS1, DLX4, RIPPLY3, TOMM20, PLXDC2, PARP3, THBS3, LHB, BEX2, RPS3, VCF1, PSPH, NFS1, F8A3, TGIF2, GP2

Study: PMC3470785
